Organism: Xenopus tropicalis
Source: Gene Ontology annotations
Aspect: molecular function
Evidence codes: IEA electronic annotation

Genes annotated directly: enables, IEA (9):
lhcgr tshr fshr gnrhr gnrhr2/nmi gnrhr2 lgr4 lgr5 extl3

Further genes annotated to more specific terms (6):
- gpr173
- igf1r
- insr
- insrr
- mchr1
- mchr1.2

GO term: protein-hormone receptor activity
Combining with a protein hormone to initiate a change in cell activity.
Identifier: GO:0016500
Parent terms: is a signaling receptor activity
Child terms with annotated genes: follicle-stimulating hormone receptor activity (1); luteinizing hormone receptor activity (1); gonadotropin-releasing hormone receptor activity (3); thyroid-stimulating hormone receptor activity (1); insulin receptor activity (3); melanin-concentrating hormone receptor activity (2)
